Usher syndrome type 2
Homo sapiens, Alliance of Genome Resources disease annotations

An Usher syndrome characterized by mild to severe congenital hearing impairment, normal vestibular function and later development of retinitis pigmentosa.

Identifier: DOID:0110827
Synonyms: USH2; Usher Syndrome, Type II
Parent terms: is a Usher syndrome
Child terms with annotated genes: Usher syndrome type 2A (2); Usher syndrome type 2C (3); Usher syndrome type 2D (1)
Evidence codes: IAGP association of genotype and phenotype; IEA electronic annotation

Associated genes (1):
- USH2A (usherin): implicated, IAGP PMID:12112664; IAGP PMID:15025721; IAGP PMID:17405132; 2 more | implicated via orthology, IEA based on ush2a (Dre)

Further genes annotated to more specific terms (4):
- PDZD7 (PDZ domain containing 7)
- WHRN (whirlin)
- SLC4A7 (solute carrier family 4 member 7)
- ADGRV1 (adhesion G protein-coupled receptor V1)
